polymeric iga immunoglobulin complex
Homo sapiens, Harmonizome dataset COMPARTMENTS Curated Protein Localization Evidence Scores

A protein complex composed of two, three, or four monomeric IgA immunoglobulin complexes linked through both direct disulfide bonds and through disulfide binded monomers of J chain acting as a bridge. Each IgA monomer consists of two identical immunoglobulin heavy chains of an IgA isotype and two identical immunoglobulin light chains, held together by disulfide bonds. Dimeric IgA is sometimes complexed additionally with secretory component, and present in the extracellular space, in mucosal areas or other tissues, or circulating in the blood or lymph. (Gene Ontology, GO_0071749)

Set type: cellular component
Association: protein-cellular component associations by integrating evidence from manual literature curation
Measurement: association by literature curation

Genes (4):
IGHA2, IGHA1, JCHAIN, IGKV3-20
